Compound: phorate
Species: Homo sapiens
Database: DSigDB
Evidence: text mining of abstracts

Genes named with it (2):
- ACHE (acetylcholinesterase (Yt blood group)): PMID 21488666, 22475016, 21557983, 23277710, 24160846
- PALLD (palladin, cytoskeletal associated protein): PMID 23312555, 21907279, 20459042, 22560038, 22475016, 21963478
